Organism: Sus scrofa
Source: Gene Ontology annotations
Aspect: biological process
Evidence codes: IEA electronic annotation

Genes annotated directly (1):
- WNK4 (WNK lysine deficient protein kinase 4): involved in, IEA

GO term: aldosterone secretion
The regulated release of aldosterone into the circulatory system. Aldosterone is a pregnane-based steroid hormone produced by the outer-section (zona glomerulosa) of the adrenal cortex in the adrenal gland, and acts on the distal tubules and collecting ducts of the kidney to cause the conservation of sodium, secretion of potassium, increased water retention, and increased blood pressure. The overall effect of aldosterone is to increase reabsorption of ions and water in the kidney.
Identifier: GO:0035932
Parent terms: is a organic hydroxy compound transport; is a mineralocorticoid secretion
